Organism: Macaca mulatta
Source: Gene Ontology annotations
Aspect: biological process
Evidence codes: IEA electronic annotation

Genes annotated directly (1):
- PPP1R21 (protein phosphatase 1 regulatory subunit 21): involved in, IEA

Further genes annotated to more specific terms (2):
ZFP36, ZFP36L1

GO term: regulation of intracellular mRNA localization
Any process that modulates the frequency, rate or extent of intracellular mRNA localization.
Identifier: GO:1904580
Synonyms: regulation of establishment and maintenance of intracellular RNA localization; regulation of intracellular mRNA localisation; regulation of mRNA localization, intracellular
Parent terms: is a regulation of localization
Regulates: regulates intracellular mRNA localization
Child terms with annotated genes: positive regulation of intracellular mRNA localization (2)
